# Platelet aggregation

Organism: Homo sapiens
Source: Harmonizome dataset GWAS Catalog SNP-Phenotype Associations
Set type: phenotype
Association: gene-phenotype associations by manual GWAS curation
Measurement: genetic association by data aggregation from genome-wide association and other genetic association studies

disease cluster belonging to disease group hematological (Genetic Association Database)

Genes (8):
PEAR1, GP6, JMJD1C, NEURL1, CCDC3, IRAG1, SGCZ, KCNQ1

Link: https://www.ebi.ac.uk/gwas/search?query=Platelet aggregation
